Coat protein complex ii (COPII)
Drosophila melanogaster, FlyBase gene groups

Identifier: FBgg0000116
Parent terms: subgroup of Intracellular transport coat, scaffold and adaptor proteins (ITCSAP)

Members (6):
- Sar1 (Secretion-associated Ras-related 1)
- Sec13 (Secretory 13)
- Sec23 (Secretory 23)
- Sec24AB (Secretory 24AB)
- Sec24CD (Secretory 24CD)
- Sec31 (Secretory 31)
